# potassium ion-transporting ATPase complex (GO:0031004)

Organism: Rattus norvegicus
Source: miEAA, GO Annotations indirect mature

microRNAs (1):
- rno-miR-9a-3p
